positive regulation of inhibitory G protein-coupled receptor phosphorylation (GO:1904325)
Mus musculus, miEAA, GO Annotations indirect mature

microRNAs (17):
- mmu-miR-466e-5p
- mmu-miR-466l-5p
- mmu-miR-466i-5p
- mmu-miR-1187
- mmu-miR-297c-5p
- mmu-miR-466i-3p
- mmu-miR-362-3p
- mmu-miR-1198-5p
- mmu-miR-297a-5p
- mmu-miR-297b-5p
- mmu-miR-466k
- mmu-miR-329-3p
- mmu-miR-466a-5p
- mmu-miR-511-3p
- mmu-miR-669d-5p
- mmu-miR-466p-5p
- mmu-miR-466d-5p
